Organism: Homo sapiens
Source: DSigDB
Evidence: approved drug, ChEMBL activity

Targets (3):
- CYP2C9 (cytochrome P450 family 2 subfamily C member 9): Potency 6309.6 nM; AC50 6309.57 nM
- PPARA (peroxisome proliferator activated receptor alpha)
- JUN (Jun proto-oncogene, AP-1 transcription factor subunit)

Compound: gemfibrozil
